Organism: Homo sapiens
Source: miEAA, miRWalk GO mature

microRNAs (20):
hsa-miR-30c-5p, hsa-miR-148b-3p, hsa-miR-1914-5p, hsa-miR-484, hsa-miR-615-3p, hsa-miR-132-3p, hsa-miR-27a-3p, hsa-miR-10a-5p, hsa-miR-486-5p, hsa-miR-9-5p, hsa-miR-10b-5p, hsa-miR-193b-3p, hsa-miR-18a-3p, hsa-miR-224-5p, hsa-miR-26b-5p, hsa-miR-335-5p, hsa-miR-125a-5p, hsa-miR-215-5p, hsa-miR-192-5p, hsa-miR-96-5p

microRNA set: GO0043089 positive regulation of cdc42 gtpase activity
